dsmiv
Homo sapiens, Harmonizome dataset GeneRIF Biological Term Annotations

Set type: biological term
Association: gene-biological term associations from literature-supported statements describing functions of genes
Measurement: association by literature curation

Genes (9):
SLC6A4, IL1RN, ADH1B, SLC6A3, DRD4, DDC, LINC02694, AVP, DAOA
